Organism: Drosophila melanogaster
Source: FlyBase phenotype annotations (phenotypic class, or the anatomical structure affected)

Genes whose perturbation gives this phenotype (2):
- ham (hamlet): ham<1> (somatic clone) PMID:22197833
- nub (nubbin): nub<2> PMID:17220884

Phenotype: adult olfactory receptor neuron Or85a
Adult olfactory receptor neuron (ORN) that expresses Or85a and Or33b (Benton et al., 2025). Its dendrite transduces signals from antennal basiconic sensillum ab2 and it responds to ethyl-3-hydroxybutyrate (Benton et al., 2025). It innervates antennal lobe glomerulus DM5, bilaterally (Benton et al., 2025). It develops from an Nab precursor (Benton et al., 2025). There are approximately 23 of these cells on each side in females and around 16 in males (Grabe et al., 2016; Benton et al., 2025).
Identifier: FBbt:00067049
Synonyms: adult ORN Or85a; adult ORN Or85a/33b; odorant receptor neuron Or85a/33b; ORN (Or85a); ORN ab2B; ORN_DM5
Parent terms: is a antennal olfactory receptor neuron of basiconic sensillum; is a bilateral antennal lobe receptor neuron
